Organism: Homo sapiens
Source: miEAA, miRBase Seed family mature

microRNAs (1):
hsa-miR-6792-5p

microRNA set: UAAGCAG
